Organism: Mus musculus
Source: Rat Genome Database disease ontology annotations
Evidence codes: IAGP association of genotype and phenotype; ISO sequence orthology

Genes annotated directly (3):
- Dcdc2a (doublecortin domain containing 2a): ISO from ClinVar PMID:25741868
- Pitpna (phosphatidylinositol transfer protein, alpha): IAGP from MouseDO
- Sar1b (secretion associated Ras related GTPase 1B): IAGP from MouseDO; ISO from CTD; ISO from OMIM; 1 more

Disease: chylomicron retention disease
A lipid metabolism disorder characterized by malnutrition, failure to thrive, growth failure, vitamin E deficiency and the absence of chylomicrons and apolipoprotein B48 post-prandially. It has an autosomal recessive inheritance pattern and has material basis in mutations in the SAR1B gene on chromosome 5q31.1.
Identifier: DOID:0060357
Synonyms: ANDD; Anderson disease; Anderson syndrome; CMRD; hypobetalipoproteinemia with accumulation of apolipoprotein B-like protein in intestinal cells; lipid transport defect of intestine
Parent terms: is a hypobetalipoproteinemia; is a Malabsorption Syndromes
